Aotus azarai infulatus: curated Gene Ontology annotations
Source: UniProt-GOA
Evidence codes: ISS sequence or structural similarity

mitochondrial inner membrane (cellular component, GO:0005743)
- MT-CYB (Cytochrome b): located in, ISS
